Gene list: ABF2
Species: Saccharomyces cerevisiae
Database: YeastEnrichr library PPI Hubs BioGRID 2018
Set type: interaction partners of the named gene

Genes (59):
ACO1, ACT1, AIM4, ALD4, BFR1, CCE1, CCR4, CHD1, CMR1, COX20, DHH1, DSN1, EGO4, GIS2, HAT1, HHF1, HHF2, HHT1, HHT2, HOG1, HTA1, HTA2, HTB1, HTB2, HTZ1,
IDH1, IDH2, ILV5, ISW1, KGD1, MIC60, MLH1, MOT1, MPT5, NAB2, ORC1, PDE2, PDR1, PGI1, RFA1, RPF2, RPS0B, RSC3, RSC6, RSC8, RVB1, SAM50, SGV1, SIN3, SLX8,
SNF5, SSB1, SSB2, SSC1, SWI3, TOP1, URN1, VIP1, VPS1
